microRNA set: negative regulation of hepatocyte growth factor production (GO:0032686)
Species: Mus musculus
Database: miEAA, GO Annotations indirect mature

microRNAs (3):
mmu-miR-19b-3p, mmu-miR-301b-3p, mmu-miR-503-5p
